Organism: Mus musculus
Source: CellMarker 2.0
Tissue: Embryo
Condition: normal

Marker genes (4):
- Amn (amnionless): experiment (PMID 34916498)
- Dkk1 (dickkopf WNT signaling pathway inhibitor 1): experiment (PMID 34916498)
- Gata4 (GATA binding protein 4): experiment (PMID 34916498)
- Sox17 (SRY (sex determining region Y)-box 17): experiment (PMID 34916498)

Cell type: Visceral endoderm-like cell, Embryo
Papers: Induction of Rosette-to-Lumen stage embryoids using reprogramming paradigms in ESCs. Nature communications 2021 (PMID 34916498)
